fox
Homo sapiens, Harmonizome dataset GeneRIF Biological Term Annotations

Set type: biological term
Association: gene-biological term associations from literature-supported statements describing functions of genes
Measurement: association by literature curation

Genes (12):
- FOXF1 (forkhead box F1)
- FOXC1 (forkhead box C1)
- RBFOX2 (RNA binding fox-1 homolog 2)
- FOXP2 (forkhead box P2)
- FGFR2 (fibroblast growth factor receptor 2)
- FOXP4 (forkhead box P4)
- FOXO1 (forkhead box O1)
- FOXC2 (forkhead box C2)
- FOXD1 (forkhead box D1)
- FOXL2 (forkhead box L2)
- FOXP3 (forkhead box P3)
- FOXP1 (forkhead box P1)
